# negative regulation of stress-activated MAPK cascade

Organism: Mus musculus
Source: Gene Ontology annotations
Aspect: biological process
Evidence codes: IDA direct assay; IEA electronic annotation; IMP mutant phenotype; ISO sequence orthology; ISS sequence or structural similarity

Any process that stops, prevents, or reduces the frequency, rate or extent of signal transduction mediated by the stress-activated MAPK cascade.

Genes annotated directly (7):
- Gstp1 (glutathione S-transferase, pi 1): involved in, IDA PMID:16023107
- Foxm1 (forkhead box M1): involved in, ISO
- Pbk (PDZ binding kinase): acts upstream of or within, IMP (negatively regulates stress-activated MAPK cascade) PMID:21715333
- Dusp10 (dual specificity phosphatase 10): acts upstream of or within, IMP (negatively regulates stress-activated MAPK cascade) PMID:19696743
- Foxo1 (forkhead box O1): involved in, IEA; ISO
- Ppia (peptidylprolyl isomerase A): involved in, ISS; ISO
- Qars1 (glutaminyl-tRNA synthetase 1): involved in, IEA; ISO

Identifier: GO:0032873
Synonyms: down regulation of stress-activated MAPK cascade; down-regulation of stress-activated MAPK cascade; downregulation of stress-activated MAPK cascade; negative regulation of p38 MAPK signaling; negative regulation of p38 MAPK signalling; negative regulation of stress-activated MAPK signaling pathway
Parent terms: is a regulation of stress-activated MAPK cascade; is a negative regulation of MAPK cascade; is a negative regulation of stress-activated protein kinase signaling cascade
Regulates: negatively regulates stress-activated MAPK cascade
